vacuoles absent
Schizosaccharomyces pombe, PomBase single-locus phenotype annotations

A physical cellular phenotype observed in the vegetative growth phase of the life cycle in which cells do not contain vacuoles.

Identifier: FYPO:0000369
Synonyms: absent vacuolar morphology; vacuoles absent during vegetative growth
Parent terms: is a abnormal cellular physical quality phenotype

Genes whose perturbation gives this phenotype (1):
- vps33 (tethering complex ATP-binding subunit VPS33): vps33delta (deletion, cell growth assay) PMID:12868054
